Organism: Macaca mulatta
Source: Gene Ontology annotations
Aspect: biological process
Evidence codes: IEA electronic annotation

Genes annotated directly (1):
- LBP (lipopolysaccharide binding protein): involved in, IEA

GO term: positive regulation of respiratory burst involved in inflammatory response
Any process that increases the rate, frequency or extent of a phase of elevated metabolic activity, during which oxygen consumption increases made as a defense response ; this leads to the production, by an NADH dependent system, of hydrogen peroxide (H2O2), superoxide anions and hydroxyl radicals.
Identifier: GO:0060265
Parent terms: is a positive regulation of immune effector process; is a positive regulation of innate immune response; is a positive regulation of inflammatory response; is a positive regulation of multicellular organismal process; is a regulation of respiratory burst involved in inflammatory response; is a positive regulation of respiratory burst
Regulates: positively regulates respiratory burst involved in inflammatory response
